# prenylcysteine catabolic process

Organism: Rattus norvegicus
Source: Gene Ontology annotations
Aspect: biological process
Evidence codes: IEA electronic annotation; ISO sequence orthology

The chemical reactions and pathways resulting in the breakdown of prenylcysteine, 3-methyl-2-buten-1-yl-cysteine, a derivative of the amino acid cysteine formed by the covalent addition of a prenyl residue.

Genes annotated directly (2):
- Pcyox1 (prenylcysteine oxidase 1): acts upstream of or within, ISO | involved in, IEA; ISO
- Pcyox1l (prenylcysteine oxidase 1 like): involved in, IEA

Identifier: GO:0030328
Synonyms: prenylcysteine breakdown; prenylcysteine catabolism; prenylcysteine degradation
Parent terms: is a modified amino acid catabolic process
